Organism: Candida albicans SC5314
Source: Gene Ontology annotations
Aspect: biological process
Evidence codes: IBA biological aspect of ancestor

Genes annotated directly (1):
- RPT4 (proteasome regulatory particle base subunit): involved in, IBA

GO term: positive regulation of RNA polymerase II transcription preinitiation complex assembly
Any process that activates or increases the frequency, rate or extent of RNA polymerase II transcriptional preinitiation complex assembly.
Identifier: GO:0045899
Synonyms: positive regulation of RNA polymerase II transcriptional pre-initiation complex assembly; positive regulation of RNA polymerase II transcriptional pre-initiation complex biosynthesis; positive regulation of RNA polymerase II transcriptional preinitiation complex assembly; positive regulation of RNA polymerase II transcriptional preinitiation complex formation; up regulation of RNA polymerase II transcriptional preinitiation complex assembly; up-regulation of RNA polymerase II transcriptional preinitiation complex assembly
Parent terms: is a positive regulation of protein-containing complex assembly; is a regulation of RNA polymerase II transcription preinitiation complex assembly; is a positive regulation of transcription initiation by RNA polymerase II
Regulates: positively regulates RNA polymerase II preinitiation complex assembly
